Organism: Homo sapiens
Source: miEAA, NPInter mature

microRNAs (44):
- hsa-miR-551b-3p
- hsa-miR-549a-3p
- hsa-miR-450b-3p
- hsa-miR-129-2-3p
- hsa-miR-19b-1-5p
- hsa-miR-302a-3p
- hsa-miR-3159
- hsa-miR-138-2-3p
- hsa-miR-3140-3p
- hsa-miR-4282
- hsa-miR-507
- hsa-miR-1246
- hsa-miR-466
- hsa-miR-340-3p
- hsa-miR-153-3p
- hsa-miR-641
- hsa-miR-2052
- hsa-miR-410-3p
- hsa-miR-550a-3p
- hsa-miR-1324
- hsa-miR-489-3p
- hsa-miR-374a-3p
- hsa-miR-4328
- hsa-miR-4325
- hsa-miR-625-3p
- hsa-miR-552-3p
- hsa-miR-626
- hsa-miR-511-5p
- hsa-miR-548c-3p
- hsa-miR-888-3p
- hsa-miR-19b-2-5p
- hsa-miR-200c-3p
- hsa-miR-3163
- hsa-miR-1284
- hsa-miR-495-3p
- hsa-miR-448
- hsa-miR-125a-3p
- hsa-miR-3194-5p
- hsa-miR-19a-3p
- hsa-miR-542-3p
- hsa-miR-1279
- hsa-miR-557
- hsa-miR-374b-3p
- hsa-miR-425-3p

microRNA set: FBXL17
